# intraciliary retrograde transport (GO:0035721)

Organism: Caenorhabditis elegans
Source: WormEnrichr library GO Biological Process 2018
Set type: genes annotated to a Gene Ontology biological process

Genes (9):
che-13, daf-10, xbx-1, bbs-1, che-3, dyf-2, ift-139, ifta-1, che-11
